Organism: Homo sapiens
Source: Orphanet rare diseases and associated genes

Associated genes (1):
- CYLD (CYLD lysine 63 deubiquitinase): disease-causing germline mutation(s), PMID:19462465

Disease: Familial multiple trichoepithelioma
Identifier: ORPHA:867
Parent terms: is a Brooke-Spiegler syndrome
